Compound: thiamine
Organism: Homo sapiens
Source: DrugCentral

Targets (6):
- HSP90AA1 (heat shock protein 90 alpha family class A member 1): pIC50 4.9; cytosolic other
- SLC19A2 (solute carrier family 19 member 2): transporter
- THTPA (thiamine triphosphatase): enzyme
- TKT (transketolase): enzyme
- TKTL1 (transketolase like 1): enzyme
- TPK1 (thiamin pyrophosphokinase 1): kinase
